Organism: Mus musculus
Source: RegNetwork

Targets (39):
Polr2i Gtf2b Ccnh Zfp64 Gtf2h4 Polr2l Nr2f6 Mnat1 Sp2 Hnf1a Emx1 Ing1 Polr2d Vax2 Snapc4 Gtf2a1l Gtf2f2 Polr2j Gtf2e1 Gtf2f1 Gtf2h3 Taf4 Polr2b Taf6 Polr2g
Barhl1 Polr2e Taf1 Ercc3 Foxh1 Per2 Tbp Taf9 Olig1 Polr2f Ercc2 Cdk7 Polr2h Polr2k

Regulator: Gtf2a1 (general transcription factor II A, 1)
